Organism: Homo sapiens
Source: Harmonizome dataset HMDB Metabolites of Enzymes
Set type: metabolite
Association: protein-metabolite associations by manual literature curation
Measurement: association by literature curation

Genes (30):
APOC2, CEL, CES1, CPT1A, CPT1B, CPT2, DGAT1, DGAT2, GPAT3, LIPA, LIPC, LIPE, LIPF, LIPG, LPL, MGLL, MOGAT1, MOGAT2, MOGAT3, MTTP, P4HB, PLB1, PLIN4, PNLIP, PNLIPRP1,
PNLIPRP2, PNLIPRP3, PNPLA2, PNPLA3, PNPLA4

Gene list: TG(16:0/18:1(9Z)/20:4(5Z,8Z,11Z,14Z))[iso6]
Link: http://www.hmdb.ca/metabolites/HMDB05385
